Organism: Candida albicans SC5314
Source: Gene Ontology annotations
Aspect: biological process
Evidence codes: IMP mutant phenotype

Genes annotated directly (1):
- ECE1 (candidalysin): acts upstream of or within, IMP PMID:36548771

GO term: hemolysis in another organism
The cytolytic destruction of red blood cells, with the release of intracellular hemoglobin, in one organism by another.
Identifier: GO:0044179
Synonyms: hemolysis in other organism; hemolysis of cells in other organism; hemolysis of erythrocytes in other organism; hemolysis of RBCs in other organism; hemolysis of red blood cells in other organism
Parent terms: is a cytolysis in another organism
